Phenotype: Abnormal circulating gonadotropin concentration
Species: Homo sapiens
Database: Human Phenotype Ontology gene annotations
Description: An anomaly of the circulating level of a gonadotropin, that is, of a protein hormone secreted by gonadotrope cells of the anterior pituitary of vertebrates. The primary gonadotropins are luteinizing hormone (LH) and follicle-stimulating hormone (FSH).
Identifier: HP:0030338
Synonyms: Abnormal circulating gonadotropin level
Parent terms: is a Abnormal circulating hormone concentration
Child terms with annotated genes: Increased circulating gonadotropin level (99); Decreased circulating gonadotropin concentration (42); Abnormal circulating luteinizing hormone concentration (79); Abnormal circulating follicle-stimulating hormone concentration (97)

Genes in whose patients this phenotype was looked for and not seen (1):
- SPATA22 : spermatogenic failure 96 (OMIM:621001, 0/2)

Further genes annotated to more specific terms (138):
MAGEL2, CNBP, PRDM13, MSH5, RPL10L, NANOS1, BAP1, NR0B1, MANF, CYP19A1, CYB5A, CFTR, ESR2, FANCM, TEX15, TEX14, BMPR1B, ESR1, POLR3H, RNF212, LGR4, FMR1, CYP17A1, RBBP7, NF2,
CLPP, NR5A1, MCM8, TAC3, TERT, GNRH1, HSD17B4, C14orf39, MRPS22, PNLDC1, MEIOB, TERB1, SPATA22, SMO, PDHA2, NSMCE2, DAP3, LHX3, KASH5, ERCC6, PIK3CA, DHH, SMARCE1, TEX11, PPP2R3C,
PNPLA6, CDH23, SNRPN, FOXL2, SEMA3A, TP63, SUFU, NUP107, ZSWIM7, GDF9, OCA2, LARS2, MAP3K1, FBXO43, ZFPM2, WWOX, CYP11A1, DNHD1, KLHL10, SOX9, FEZF1, VAMP7, PROP1, SYCP2L, OTX2,
POLA1, MCM9, HFM1, LHB, ZRSR2, ZMYND15, TAF4B, FGD1, PSMC3IP, SPINK2, PDGFB, BNC1, FSHR, LHX4, DNAH10, NDN, FAM111A, SPAG17, BMP15, DIAPH2, TDRD9, AR, SRY, SOHLH1, DMXL2,
SPIDR, SMARCB1, MGA, TRAF7, AKT1, SYCE1, NHLH2, SHOC1, SLC30A7, CBX2, WT1, SYCP3, GCNA, CT55, LHCGR, FIGLA, MOV10L1, POU1F1, STAG3, HROB, XRCC2, ANOS1, CATIP, HESX1, MSH4,
GLI2, GATA4, RBSN, POR, TERB2, CCDC34, KISS1, FSHB, CPE, KISS1R, ROBO1, DHX37, FKBP6
